# MP_ABNORMAL_SPERM_AXONEME_MORPHOLOGY

Organism: Mus musculus
Source: MSigDB 2026.2.Mm, Mammalian Phenotype Ontology

any structural anomaly of the central core of the sperm flagellum, composed of a ring of 9 outer microtubule doublets surrounding a central pair; inner and outer dynein arms project from each of the outer 9 doublets, and these arms are responsible for generating the motive force of the flagellum; in addition, 9 radial spokes, each of which originates from 1 of the 9 outer microtubular doublet pairs, project inward toward the central pair in a helical fashion

Members (91):
Adgb, Agbl5, Agfg1, Arl2bp, Armc2, Bbof1, Bbs7, Cabyr, Ccdc146, Ccdc159, Ccdc178, Ccdc181, Ccdc183, Ccdc34, Ccdc38, Ccdc42, Cep128, Cep131, Cep72, Cep78, Cetn1, Cfap119, Cfap206, Cfap43, Cfap44,
Cfap53, Cfap54, Cfap57, Cfap61, Cfap65, Cfap69, Cfap70, Cfap91, Cfap97d1, Dnaaf6rt, Dnah17, Dnah2, Dnah8, Drc1, Drc7, Dynlt2b, Eno4, Fam50b, Fbxo24, Fshr, Hoatz, Iqcg, Katnal2, Katnb1, Kpna4,
Lrguk, Lrrc23, Lrrc46, Lrrc56, Meig1, Mkrn2, Mns1, Neurl1a, Odf2, Pdcl2, Pla2g3, Pmfbp1, Poc1b, Prss50, Prss55, Qrich2, Rfx2, Rpl39l, Rsph6a, Spag16, Spag17, Spag6l, Spef2, Spmap2, Styxl1,
Sun5, Tbc1d21, Tekt2, Tex44, Tmem232, Tnp2, Tpgs1, Tssk3, Tssk4, Ttc21a, Ttll5, Ttll9, Tulp2, Tysnd1, Vdac3, Zfy2

Exact source: MP:0009838
